microRNA set: LUZP1
Species: Homo sapiens
Database: miEAA, NPInter mature

microRNAs (7):
hsa-miR-185-3p, hsa-miR-615-3p, hsa-miR-320d, hsa-miR-320b, hsa-miR-20a-3p, hsa-miR-320c, hsa-miR-320a-3p
